microRNA set: biotin-[acetyl-CoA-carboxylase] ligase activity (GO:0004077)
Species: Homo sapiens
Database: miEAA, GO Annotations indirect mature

microRNAs (32):
- hsa-miR-1224-3p
- hsa-miR-1306-5p
- hsa-miR-146a-3p
- hsa-miR-203b-3p
- hsa-miR-204-5p
- hsa-miR-211-5p
- hsa-miR-218-5p
- hsa-miR-2276-5p
- hsa-miR-3620-3p
- hsa-miR-3691-3p
- hsa-miR-4287
- hsa-miR-4469
- hsa-miR-4539
- hsa-miR-4685-3p
- hsa-miR-4767
- hsa-miR-5193
- hsa-miR-5196-3p
- hsa-miR-587
- hsa-miR-6072
- hsa-miR-642a-5p
- hsa-miR-6747-3p
- hsa-miR-6749-3p
- hsa-miR-6752-3p
- hsa-miR-6778-3p
- hsa-miR-6791-3p
- hsa-miR-6829-3p
- hsa-miR-6832-3p
- hsa-miR-6836-3p
- hsa-miR-6870-3p
- hsa-miR-6891-3p
- hsa-miR-6892-3p
- hsa-miR-8485
